CK1G1/CSNK1G1
Homo sapiens, PTMsigDB

Category: kinase substrate sites curated by PhosphoSitePlus

Substrates and sites (4):
- APC (APC regulator of Wnt signaling pathway): S1507; S1505; S1510; S1504
- LRP6 (LDL receptor related protein 6): T1479
- LYN (LYN proto-oncogene, Src family tyrosine kinase): S13
- RELA (RELA proto-oncogene, NF-kB subunit): S536
